myeloid dendritic cell activation involved in immune response
Mus musculus, Gene Ontology annotations

The change in morphology and behavior of a myeloid dendritic cell resulting from exposure to a cytokine, chemokine, cellular ligand, or soluble factor, leading to the initiation or perpetuation of an immune response.

Identifier: GO:0002277
Parent terms: is a myeloid dendritic cell activation; is a myeloid cell activation involved in immune response
Aspect: biological process
Evidence codes: IEA electronic annotation; IMP mutant phenotype; ISO sequence orthology

Genes annotated directly (3):
- Dock2 (dedicator of cyto-kinesis 2): involved in, IMP PMID:21892172
- Pycard (PYD and CARD domain containing): involved in, IMP PMID:21892172
- Slamf1 (signaling lymphocytic activation molecule family member 1): involved in, IEA; ISO
